Organism: Mus musculus
Source: Gene Ontology annotations
Aspect: biological process
Evidence codes: IDA direct assay; IEA electronic annotation; IMP mutant phenotype; ISO sequence orthology

Genes annotated directly (7):
- Epb41l3 (erythrocyte membrane protein band 4.1 like 3): involved in, IMP PMID:21966409
- Ugt8a (UDP galactosyltransferase 8A): involved in, IMP PMID:16551741
- Cntnap1 (contactin associated protein-like 1): involved in, IMP PMID:16551741; IMP PMID:16687515; IMP PMID:19816196; IEA; 1 more
- Pmp22 (peripheral myelin protein 22): acts upstream of or within, IMP PMID:16436605
- Nfasc (neurofascin): acts upstream of or within, IMP PMID:16337912; IMP PMID:20371806
- Cd9 (CD9 antigen): involved in, IDA PMID:14715942
- Gnpat (glyceronephosphate O-acyltransferase): acts upstream of or within, IMP PMID:19270340

GO term: paranodal junction assembly
Formation of the junction between an axon and the glial cell that forms the myelin sheath. Paranodal junctions form at each paranode, i.e. at the ends of the unmyelinated nodes of Ranvier.
Identifier: GO:0030913
Synonyms: paranodal axoglial junction formation; paranodal junction biosynthesis; paranodal junction formation
Parent terms: is a cell-cell junction assembly; is a cellular component assembly involved in morphogenesis; part of myelin assembly
